1,4-alpha-glucan branching enzyme activity
Saccharomyces cerevisiae S288C, Gene Ontology annotations

Catalysis of the transfer of a segment of a (1->4)-alpha-D-glucan chain to a primary hydroxyl group in a similar glucan chain.

Identifier: GO:0003844
Synonyms: 1,4-alpha-D-glucan:1,4-alpha-D-glucan 6-alpha-D-(1,4-alpha-D-glucano)-transferase activity; 1,4-glucan-6-(1,4-glucano)-transferase activity
Parent terms: is a hexosyltransferase activity
Aspect: molecular function
Evidence codes: IBA biological aspect of ancestor; IEA electronic annotation; IMP mutant phenotype; ISS sequence or structural similarity; RCA reviewed computational analysis

Genes annotated directly (1):
- GLC3 (1,4-alpha-glucan branching enzyme): enables, IMP PMID:1729600; IEA; ISS; IBA; 1 more
